Organism: Homo sapiens
Source: ChEA3 tissue library, lung
Content: genes co-expressed with the factor in samples of this tissue

Co-expressed genes (300):
TFAP2B, COL2A1, SPINK6, MSX2, KRT28, C1QL4, UTS2R, HELT, DCAF12L1, ADGRB2, NKX2-5, KRT9, PLPPR3, DLX5, VCX, KISS1R, TUBB2B, CDH24, ANKRD34B, MTCO1P12, GSC, KCNAB3, ADNP2, PAX2, POU2AF3,
DUSP9, PAX6, SNRPFP2, TMEFF2, B4GALNT1, OR5G5P, MTND2P13, CDH22, BHLHE23, KERA, AMH, GCG, BAMBI, AC009336.19, SHISA8, B4GALNT4, SEPHS1, CBS, PRRT4, APLP1, BOC, GATA4, SMO, CERS1, FBN3,
IRS4, GBX1, PCDH19, SLC26A10P, MACROH2A2, RP6-24A23.6, NRTN, RP11-15H20.2, ILF3, C2CD4C, IPO9, SLC22A17, PPP6R3, NUF2, CSPG5, PITX2, ZCCHC12, HOXC9, GUSBP12, TMSB15A, DHX9, AMY2A, ALX1, PIANP, PARP1,
HMX3, LL0XNC01-240C2.1, MTCO3P10, NSG1, HOXD9, SOWAHA, SOSTDC1, HOXD11, CBX2, HOXC10, TBX1, C1QL1, FANCG, CCKBR, CTD-2319I12.9, YBX2, FZD8, DYNC1I1, CCNE1, PI15, EBF4, H3-3A, RNF182, PHF13, TMEM179,
ANP32E, SRSF10, GRM2, SUCO, BRME1, DIRAS1, PRIMA1, IGHMBP2, ACTG1P22, MCM3, FAM171A2, CADM4, EZH2, RP11-1217F2.21, ENHO, SEMA6C, CCDC106, FAM86GP, HNRNPD, HOXD13, FOXI1, UBE2T, TBC1D3P1, HNRNPA0, CTXN1,
HSP90AB1, SAMD5, ZWINT, TP53TG3GP, SCNN1D, HOXA9, SPSB4, LMNB1, TRIM11, TUBB, GJA1, MARCKSL1, NKX1-1, DTL, CDK2, GAREM2, MDK, ADAM11, TIMELESS, HMGN5, ARHGAP19, DLX4, KIF1A, FSD1, DLX6,
FOXE3, HNRNPAB, CENPF, LRP3, SLC7A10, DONSON, MYEF2, HNRNPA1, RGS21, HNRNPM, SRRT, KIFC1, PRCC, KMT5B, EFS, SNRPA, EPOP, BRSK1, POLE, PCDHB2, FANCI, SEPTIN3, DCLK2, GLO1, IQGAP3,
ESPL1, NUSAP1, EWSR1, DEK, NEMP1, DDX11, BUB1B, ST8SIA2, HMGN1, ADORA1, CDX2, KIFC2, NASP, TMEFF1, CENPU, PCNT, GPR161, CBX1, KLHL17, WDR62, CCT3, ID4, TENM3, LHX2, E2F3,
ZSCAN1, HNRNPA2B1, GALNT14, TLX3, MEX3A, TTBK1, KLHL14, NT5DC2, LRP1B, FOXL2, STMN1, CDC42EP4, GPR62, UBE2S, FGF4, TMEM270, ADGRL1, CDC25A, DDX46, CPT1A, SOX9, SFPQ, UBE2SP2, HMGB2, VARS2,
GDF1, UBE2QL1, CDCA5, GTSE1, TPR, SCML2, FAM90A25P, TUBB4A, ANP32A, TMEM106C, ISYNA1, TICRR, PASK, FH, HNRNPC, ZFP64, ETNK2, ANO8, GPRIN1, FZD9, FKBP4, HDAC2, STAU1, PDZD4, GPR27,
VAX2, SMC1A, PRR36, SNRPE, KREMEN2, ZNF217, COPG2, HOXC11, CHD5, KHDRBS1, CCDC140, UCHL1, ARHGEF19, SMG5, CENPV, TXNL4A, GS1-600G8.4, INCENP, UCK1, FOXD3, UNCX, IP6K2, PTBP1, EFNB3, CCNJ,
PTOV1, PCGF6, NXPH4, NUP133, FOXN4, ENTREP3, CDC7, ABCF1, TYMS, TLL1, PAX3, TROAP, SMC3, ANAPC7, BARX1, PDX1, FIGN, NCAPH, PRC1, UBQLN4, PHGDH, PMVK, RP11-1217F2.19, CKS1B, UBTF

Transcription factor: HMX1 (H6 family homeobox 1)
